Organism: Homo sapiens
Source: Harmonizome dataset Pathway Commons Protein-Protein Interactions
Set type: interacting protein
Association: protein-protein associations from low-throughput or high-throughput protein-protein interaction data
Measurement: association by data aggregation

Genes (23):
- NRF1 (nuclear respiratory factor 1)
- HECW2 (HECT, C2 and WW domain containing E3 ubiquitin protein ligase 2)
- COPS6 (COP9 signalosome subunit 6)
- NIF3L1 (NGG1 interacting factor 3 like 1)
- ZNF580 (zinc finger protein 580)
- DYRK2 (dual specificity tyrosine phosphorylation regulated kinase 2)
- TCEANC (transcription elongation factor A N-terminal and central domain containing)
- PSMA1 (proteasome 20S subunit alpha 1)
- RIBC2 (RIB43A domain with coiled-coils 2)
- SUMO2 (small ubiquitin like modifier 2)
- CD2BP2 (CD2 cytoplasmic tail binding protein 2)
- ELOA (elongin A)
- RAD51 (RAD51 recombinase)
- CSNK1E (casein kinase 1 epsilon)
- CCDC33 (coiled-coil domain containing 33)
- TRAPPC6A (trafficking protein particle complex subunit 6A)
- UBC (ubiquitin C)
- CDC23 (cell division cycle 23)
- GORASP2 (golgi reassembly stacking protein 2)
- UBE2I (ubiquitin conjugating enzyme E2 I)
- WRN (WRN RecQ like helicase)
- NUDT18 (nudix hydrolase 18)
- LNX1 (ligand of numb-protein X 1)

Gene set: FSBP
fibrinogen silencer binding protein.  (NCBI Entrez Gene Database, 100861412)
Link: http://www.ncbi.nlm.nih.gov/gene/100861412
